Organism: Rattus norvegicus
Source: Rat Genome Database disease ontology annotations
Evidence codes: ISO sequence orthology

Genes annotated directly (37):
- Actb (actin, beta): ISO from ClinVar PMID:25741868
- Adsl (adenylosuccinate lyase): ISO from ClinVar PMID:25741868
- Cacna1b (calcium voltage-gated channel subunit alpha1 B): ISO from ClinVar PMID:25741868
- Cacna1g (calcium voltage-gated channel subunit alpha1 G): ISO from ClinVar PMID:25741868
- Cars2 (cysteinyl-tRNA synthetase 2, mitochondrial): ISO from ClinVar PMID:25741868
- Chrna2 (cholinergic receptor nicotinic alpha 2 subunit): ISO from ClinVar PMID:28492532
- Cic (capicua transcriptional repressor): ISO from ClinVar PMID:25741868
- Cstb (cystatin B): ISO from ClinVar PMID:15483648
- Epm2a (EPM2A glucan phosphatase, laforin): ISO from ClinVar PMID:14722920
- Foxp1 (forkhead box P1): ISO from ClinVar PMID:28492532
- Gjb1 (gap junction protein, beta 1): ISO from ClinVar PMID:10234007
- Hcn1 (hyperpolarization-activated cyclic nucleotide-gated potassium channel 1): ISO from ClinVar PMID:25741868
- Hnrnpu (heterogeneous nuclear ribonucleoprotein U): ISO from ClinVar PMID:25741868
- Kars1 (lysyl-tRNA synthetase 1): ISO from ClinVar PMID:23596069
- Mc4r (melanocortin 4 receptor): ISO from ClinVar PMID:10199800
- Med29 (mediator complex subunit 29): ISO from ClinVar PMID:25741868
- Mocs2 (molybdenum cofactor synthesis 2): ISO from ClinVar PMID:10053004
- mt-Nd6 (NADH dehydrogenase 6, mitochondrial): ISO PMID:20019223
- Myt1l (myelin transcription factor 1-like): ISO from ClinVar PMID:25741868
- Nkx2-5 (NK2 homeobox 5): ISO from ClinVar PMID:25741868
- Pmp22 (peripheral myelin protein 22): ISO from CTD PMID:17275665
- Pomc (proopiomelanocortin): ISO from CTD PMID:6088243
- Ppp2r5d (protein phosphatase 2, regulatory subunit B', delta): ISO from ClinVar PMID:25533962
- Prickle2 (prickle planar cell polarity protein 2): ISO from ClinVar PMID:25741868
- Rapgef2 (Rap guanine nucleotide exchange factor 2): ISO from CTD PMID:29507423
- Ryr2 (ryanodine receptor 2): ISO from ClinVar PMID:25741868
- Samd12 (sterile alpha motif domain containing 12): ISO from CTD PMID:29507423
- Scarb2 (scavenger receptor class B, member 2): ISO from ClinVar PMID:17576681
- Scn1a (sodium voltage-gated channel alpha subunit 1): ISO from CTD PMID:12907273; ISO from ClinVar PMID:28492532
- Scn2a (sodium voltage-gated channel alpha subunit 2): ISO from ClinVar PMID:25741868
- Setd1b (SET domain containing 1B, histone lysine methyltransferase): ISO from ClinVar PMID:25741868
- Setd2 (SET domain containing 2, histone lysine methyltransferase): ISO from ClinVar PMID:28492532
- Sf1 (splicing factor 1): ISO from ClinVar PMID:25741868
- Slc6a1 (solute carrier family 6 member 1): ISO from ClinVar; ISO from ClinVar PMID:14744863
- Stxbp1 (syntaxin binding protein 1): ISO from CTD PMID:18469812
- Tango2 (transport and golgi organization 2 homolog): ISO from ClinVar PMID:25741868
- Tnrc6a (trinucleotide repeat containing adaptor 6A): ISO from CTD PMID:29507423

Further genes annotated to more specific terms (75):
Abca2, Adra2b, Afg3l2, Asah1, Atn1, Atp1a3, Brat1, Brd2, Cacna1a, Cacnb4, Caprin1, Cdh1, Cers1, Chd2, Chrna7, Cilk1, Clcn2, Cln3, Cln5, Cln6, Cntn2, Diras1, Dnajc5, Dnm1, Efhc1,
Fbn2, Fbxl3, Fmr1, Gabra1, Gosr2, Gria3, Il1a, Il1b, Iqsec2, Jmjd1c, Jrk, Kcnc1, Kcnd2, Kcnh8, Kctd7, Kit, Limk1, Lmnb2, Marchf6, Med11, Med27, mt-Cytb, Neu1, Nhlrc1, Nprl3,
Optn, Polg, Prdm8, Prickle1, Prkd1, Prnp, Rbfox1, Sacs, Scn1b, Scn3a, Scn8a, Scn9a, Sema6b, Serpinb7, Serpini1, Slc25a22, Slc7a6os, Snx27, Srgap2, Stard7, Tbc1d24, Tpp1, Tsc1, Twnk, Yeats2

Disease: Myoclonic Epilepsies
A clinically diverse group of epilepsy syndromes characterized either by myoclonic seizures or by myoclonus in association with other seizure types. Myoclonic epilepsy syndromes are divided into three subtypes based on etiology: familial, cryptogenic, and symptomatic (i.e., occurring secondary to known disease processes such as infections, hypoxic-ischemic injuries, trauma, etc.).
Identifier: DOID:9005154
Synonyms: cryptogenic myoclonic epilepsies; Cryptogenic Myoclonic Epilepsy; idiopathic myoclonic epilepsies; Idiopathic Myoclonic Epilepsy; myoclonia epileptica; Myoclonic Absence Epilepsies
Parent terms: is a epilepsy; is a Myoclonus
Child terms with annotated genes: familial encephalopathy with neuroserpin inclusion bodies (2); myoclonic-atonic epilepsy (15); Dravet syndrome (7); familial adult myoclonic epilepsy (8); early myoclonic encephalopathy (9); juvenile myoclonic epilepsy (11); progressive myoclonus epilepsy (39); Myoclonic Epilepsy, Familial Infantile (2); NEURODEGENERATION WITH DEVELOPMENTAL DELAY, EARLY RESPIRATORY FAILURE, MYOCLONIC SEIZURES, AND BRAIN ABNORMALITIES (1)
